Transcription factor: ZNF282 (zinc finger protein 282)
Species: Homo sapiens
Database: ChEA3, ARCHS4 co-expression library
Content: the 300 genes whose expression follows the factor's most closely across public RNA-seq samples

Co-expressed genes (300):
MAZ, U2AF2, TRIM28, ZNF598, FBXL19, EEF2, NACC1, PRRC2A, SCRIB, LMNB2, SCAF1, KDM5C, HNRNPL, UPF1, GCN1, INTS1, CLUH, SLC4A2, CENPB, PRKCSH, ERF, NELFB, TAOK2, SMG5, MYBBP1A,
IRAK1, ATAD3A, HDGF, PRPF19, ZNF768, ZNF512B, VARS1, HNRNPUL1, ZNF787, TRAF7, EIF4G1, CARM1, BAG6, DAZAP1, RANGAP1, HCFC1, DVL1, PCNX3, RNF40, INCENP, MTA1, FBRSL1, CAPN15, IRF2BP1, RAVER1,
MTA2, REPIN1, INPPL1, AKT1, PES1, GANAB, KLF16, LRRC59, RAB35, ZC3H7B, UBE2M, NCLN, GTF3C1, MOGS, LONP1, PIEZO1, UBTF, STRN4, REXO1, PRR12, DHX37, DDX54, TMEM259, PPP6R1, GNB2,
TTLL12, POLRMT, SF3A2, SBF1, PKN1, ALYREF, HIRA, CPSF1, TELO2, SSRP1, ZNF777, CIC, RCC2, NOC2L, BTBD2, SENP3, SART1, APH1A, CHERP, AP3D1, DCAF15, ARFGAP1, ZNF865, ARHGDIA, HNRNPAB,
EPHB4, ANKRD52, MLLT1, FBRS, NOP9, PTPA, SYMPK, POLD1, GIPC1, NEURL4, SND1, SUPT6H, STK11, ILF3, MBD3, EIF3B, ATXN7L3, CAD, SNRNP70, ABL1, PRRC2B, SREBF2, GATAD2A, THOP1, PKD1P1,
ANAPC2, CSNK1G2, DUS1L, ATXN2L, UBA1, AKT1S1, SH3GL1, BLTP2, PRPF8, SZRD1, SLC1A5, SLC7A1, TNRC18, SLC2A4RG, PSMD3, CIZ1, ZNF703, USP5, LARP1, KIFC1, WIZ, PKN3, ACIN1, PTPN23, SETD1A,
BOP1, SMARCD2, LMNB1, LSM14B, ACTN4, MAP2K2, TSSK5P, RNF187, TCF3, SLC25A10, H2AX, DNM2, MGAT4B, KMT2B, PHRF1, RAI1, SDF4, RECQL4, SRRT, CCAR2, HNRNPUL2-BSCL2, NCOR2, CNOT12, SEC16A, POM121,
YBX1, KPNB1, TKT, ENTR1, RPS2, PPP1R9B, ZDHHC8, INO80E, NDOR1, SH3BP5L, PLXNB2, AP1S1, UBQLN4, TBC1D9B, CDT1, RAD23B, SEPTIN9, NFE2L1, KHSRP, PPP1R14B, CEP170B, SRCAP, SF3A1, IPO4, NIBAN2,
LZTS2, SF3B2, PLCB3, OGFR, PIK3R2, DAPK3, WDR5, CHPF2, YKT6, TBC1D10B, USP19, E2F1, SF1, B4GALT2, MTCYBP16, EIF3C, RPL8, CNOT3, SKI, FUS, PBX2, TRRAP, ADAM15, SACK1H, ELOCP4,
FLII, NMTRS-TGA3-1, IGHD1-1, IGHD1-14, IGHD1-20, IGHD1-26, IGHD1-7, IGHD1OR15-1A, IGHD1OR15-1B, IGHD2-21, IGHD4-11, IGHD4-17, IGHD4-23, IGHD4-4, IGHD4OR15-4A, IGHD4OR15-4B, IGHD5-12, IGHD5-18, IGHD5-24, IGHD5-5, IGHD5OR15-5A, IGHD5OR15-5B, IGHD6-13, IGHD6-19, IGHD6-25,
IGHD6-6, IGHD7-27, IGHVIII-22-2, TRBD1, TRDD1, TRDD2, TRDD3, TRIM60P10Y, TRIP6, GSK3A, TSPY21P, RCC1, FASN, HDLBP, KRTAP5-14P, RPS6KA4, ELOCP13, XAB2, IGHD3OR15-3A, IGHD3OR15-3B, SNAPC4, YWHAEP2, LRP5, CPSF7, FSCN1,
TSPY16P, MTND3P3, NCAPD2, UBALD1, TNPO2, NOL6, PPP1R12C, RAB1B, ELOCP9, SBNO2, DDB1, BCL9L, MARK2, MAP7D1, LRFN4, IGHD2OR15-2A, IGHD2OR15-2B, BCAR1, CAPNS1, EIF5A, CDY8P, CDC42BPB, ATN1, CMTR1, SLC39A7
